Organism: Homo sapiens
Source: miEAA, miRTarBase mature

microRNAs (93):
- hsa-miR-93-5p
- hsa-miR-7-1-3p
- hsa-miR-520g-5p
- hsa-miR-20a-5p
- hsa-miR-4319
- hsa-miR-20b-5p
- hsa-miR-124-3p
- hsa-miR-6885-3p
- hsa-miR-4251
- hsa-miR-495-3p
- hsa-miR-4793-3p
- hsa-miR-1206
- hsa-let-7f-2-3p
- hsa-miR-4423-5p
- hsa-miR-98-3p
- hsa-miR-125a-5p
- hsa-miR-200c-3p
- hsa-miR-106b-5p
- hsa-miR-3681-3p
- hsa-miR-4750-3p
- hsa-miR-27b-3p
- hsa-miR-6807-3p
- hsa-miR-217-5p
- hsa-miR-6850-5p
- hsa-miR-513a-3p
- hsa-miR-125b-5p
- hsa-miR-3118
- hsa-miR-182-5p
- hsa-miR-129-5p
- hsa-miR-802
- hsa-miR-4789-5p
- hsa-let-7a-2-3p
- hsa-miR-16-1-3p
- hsa-miR-4506
- hsa-miR-335-5p
- hsa-let-7f-1-3p
- hsa-miR-6501-5p
- hsa-let-7g-3p
- hsa-miR-4725-5p
- hsa-miR-134-5p
- hsa-let-7a-3p
- hsa-miR-7-2-3p
- hsa-miR-519d-3p
- hsa-miR-4796-3p
- hsa-miR-4801
- hsa-miR-526b-3p
- hsa-miR-4731-3p
- hsa-miR-4522
- hsa-miR-4327
- hsa-miR-96-5p
- hsa-miR-548ah-5p
- hsa-miR-1185-2-3p
- hsa-miR-155-5p
- hsa-miR-4719
- hsa-miR-130b-3p
- hsa-miR-19a-3p
- hsa-let-7b-3p
- hsa-miR-5590-3p
- hsa-miR-26b-3p
- hsa-miR-5688
- hsa-miR-3148
- hsa-miR-6516-3p
- hsa-miR-128-3p
- hsa-miR-3609
- hsa-miR-106a-5p
- hsa-miR-580-3p
- hsa-miR-513c-3p
- hsa-miR-27a-3p
- hsa-miR-3664-5p
- hsa-miR-6069
- hsa-miR-429
- hsa-miR-17-5p
- hsa-miR-664a-5p
- hsa-miR-3177-5p
- hsa-miR-216a-3p
- hsa-miR-509-5p
- hsa-miR-19b-3p
- hsa-miR-4418
- hsa-miR-892b
- hsa-miR-4324
- hsa-miR-4804-3p
- hsa-miR-200b-3p
- hsa-miR-509-3-5p
- hsa-miR-142-5p
- hsa-miR-26a-5p
- hsa-miR-4794
- hsa-miR-6853-3p
- hsa-miR-3606-3p
- hsa-miR-744-3p
- hsa-miR-4720-3p
- hsa-miR-5190
- hsa-miR-1185-1-3p
- hsa-miR-4762-5p

microRNA set: TP53INP1
